# CREB3L4 (cAMP responsive element binding protein 3 like 4)

Organism: Homo sapiens
Source: ChEA3 tissue library, liver
Content: genes co-expressed with the factor in samples of this tissue

Co-expressed genes (300):
PMF1, SRARP, MLPH, THEM4, H4C12, WNK4, ANKMY1, SPC25, RP5-996D20.3, HERC2P5, PYGO2, CELSR1, HERC2P8, MTND5P18, RP11-497H16.5, NBPF6, SYCP2, AFF3, IGSF21, GNRHR2, HAX1, PRR36, RP13-213K19.1, PATZ1, SCGB2A2,
CFAP54, HNRNPA1P57, RP11-216M21.1, FAM27E2, KRTCAP2, MRPL24, LLNLR-304A6.2, PRCC, RP11-543P15.1, CLSTN2, GPATCH4, ZNF814, CRTC2, BGLAP, NBPF4, CPB1, CLK2, TRIB2, SPTBN5, TMEM212, JTB, PARP15, ZNF552, LMX1B, PTPRT,
MTND2P31, METTL25B, RHBG, SLC39A1, MRPL9, CYP4F23P, ACBD7, ELAPOR1, CASZ1, FTO, ASB3, CYSLTR1, MAPT, SYT1, ENSA, BMPR1B, TARS2, SSR2, MUC16, RPRD2, SLC25A24P2, C4orf36, COL9A2, ABCC11, GABPB2,
TRPS1, ZNF587, TGIF1P1, ZNF687, PSMD4, TMEM116, RP4-730D4.1, MSH5, RP11-452D2.2, ANKRD23, TTC6, BORCS8, KHDC4, EEF1GP6, LTAP1, OTUD7B, RP11-383B24.3, GRAMD4P8, OPHN1, CELSR2, RP11-62L10.1, SLC2A11, TSACC, COL28A1, KB-1562D12.2,
LYSMD1, RP4-800G7.2, CEP126, HDGF, TMEM101, FABP5P14, MYO7A, LRRC45, TEKT2, CH17-39B16.2, RP11-188P8.3, CCT3, CDPF1, RP1-52J10.9, MTND5P24, ACP6, RP11-98J23.1, PXMP4, DENND4B, HMGN2P15, NBPF22P, ST6GALNAC2, FATE1, ORC4, SF3B4,
U82670.9, HMGN1P36, DDX11, XKR9, CTD-2046J7.1, ERBB3, SPDEF, AC090954.5, FLAD1, NEDD4, GYG2P1, INPP5J, MTND5P30, RP11-281P11.1, MUC1, TBC1D9, HCN3, KIF16B, RP11-639F1.2, AC125238.3, RP1-159A19.3, NDUFB9, MTX1, PBX1, RP11-692E14.1,
GSG1, ANKRD39, RP11-59O2.1, LCE3A, WDPCP, POLR2J3, AF003529.2, YY1AP1, ODF2L, IQGAP3, TCTN1, OR13Z2P, RP3-437C15.1, ERBB4, TMEM79, CRACR2A, PRR3, TARBP1, GATA3, PATJ, NT5C3B, RP11-124L9.1, UBE2Q1, EVL, NAXE,
IRX5, POGZ, ANXA9, RPS27, RET, PCED1A, RP11-341G2.3, TYW2, KCNJ9, OLIG3, CCDC117, GLMP, ARHGEF11, AL049794.1, INSYN2A, MRPS21, RP11-160N1.11, LHX1, RP11-124L9.2, ALDH7A1P4, BCAS1, TP53I11, GATAD2B, VPS72, NTPCR,
RP11-599J14.2, MTG2, SETDB1, PROB1, PMVK, CYP4F33P, APH1A, ZNF444, AC007563.4, PLA2G6, ZBTB7B, KLHL33, ISG20L2, MRPL40P1, RP11-153M7.3, RP11-19J5.1, PABPC1L, KRT8P28, TEDC2, ZNF385C, CCHCR1, FANCG, HSPB1P1, SNTG1, CBFA2T2,
VPS45, KPRP, RPL27AP, SCLY, SRCIN1, XXBAC-B562F10.12, ITIH6, KLHDC3, PSMB4, PIGU, THAP7, AARS2, SLC19A1, RPL6P5, RP11-740C1.2, KASH5, UBQLN4, MRM1, RP1-138B7.4, KRTAP4-16, NPY1R, GATD1, RP5-1068H6.1, ZBTB12, CACNB4,
POU5F1P4, PHYHIPL, CIROZ, DPM3, MTND5P19, GBA1, TSLIG3C, UCN, RP11-397A15.4, HNRNPA3P3, RP11-346M5.1, RP11-467L13.4, ASB16, MZT2B, TYSND1, TOP1MT, ZSCAN2, IGSF8, COPS7A, SULT1C2, RPS4XP23, BOLA1, LA16C-360H6.2, KRT74, ACTL6B,
CRYBB2P1, PSMG4, LONRF2, BCAN, TSNARE1, PRR27, TEX44, MTSS1, OR6B1, RP11-460I13.6, ZNF16, SLC35E3, PTGDR2, RP1-203P18.1, NHSL2, FRMPD3, PRLR, ARID1A, AC009237.8, ZNF500, SCAND2P, ZSWIM5, PNMA3, NDUFB7, CHST13
